mix-1 (Mitotic chromosome and X-chromosome-associated protein mix-1)
Caenorhabditis elegans, ChIP-Atlas target genes

Method: ChIP-seq peaks within 1 kb of the transcription start site, averaged over public experiments; at most 1,000 genes are listed

Genes ranked by mean peak score (1000):
C55C3.8, C26H9A.3, frm-5.2, ZK1248.17, H41C03.3, egg-5, trf-2, F39E9.14, Y80D4G.2, Y62E10A.3, Y57G11C.8, clec-9, T27A8.7, Y8A9A.2, sre-47, Y51B9A.5, srh-246, atx-2, ecps-1, Y62H9A.7, ins-39, fbxb-58, Y57G11C.1130, sre-1, B0495.9,
mlcd-1, clec-223, Y71A12B.12, fbxa-75, W02D3.4, W02D3.13, ins-13, C46F11.4, C04A11.5, set-25, mec-6, vps-39, Y61B8B.3, Y1A5A.1, C36E8.6, F09E5.8, sec-15, C28G1.2, rnf-121, C16C10.4, unc-85, asp-19, clc-23, str-52, srbc-20,
K08D8.6, K08D8.1, ears-2, uncp-18, srt-28, C24B9.3, spcs-3, K12H4.5, K12H4.3, Y23H5B.3, F44E7.4, T13C5.6, C14F11.7, ugt-24, C49A9.6, T13G4.4, rgs-8.2, K12H4.6, plrg-1, srv-21, spe-48, spgt-1, egas-1, Y48G10A.2, rgs-8.1,
ccdc-47, pbs-5, ZK1053.2, R11.4, serp-1.1, gly-13, B0416.7, srz-32, K08E7.8, col-181, fld-1, dnj-29, ndua-2, puf-9, atat-2, Y47H10A.4, mans-3, Y62H9A.9, npp-18, nhr-255, bet-2, C14A11.9, klp-6, ftt-2, C53C11.4,
ets-5, B0284.3, Y105C5A.10, srx-125, snf-7, sas-5, piit-1, unc-58, M02F4.2, F55G7.1, gfi-3, M163.8, M163.11, K05C4.7, set-20, C04A2.15, sdz-19, pvf-1, Y39A3CL.7, pkhm-2, K08F11.1, apa-2, myrf-2, kin-29, tasp-1,
rnf-113, K01G5.10, nhr-48, C31E10.6, C31E10.5, math-33, erfa-3, usp-4, elk-2, sms-2, arr-1, Y20F4.4, epg-7, tre-1, dad-1, his-66, his-65, his-58, his-57, his-47, Y43F4A.4, twf-2, krr-1, gei-6, F46H5.2,
glit-1, dnj-14, pgap-1, ima-1, dvc-1, gob-1, sucl-1, egl-17, mtss-1, mig-22, lmp-1, F28H6.7, F13C5.2, rab-19, Y62E10A.23, Y62E10A.20, rps-28, Y41D4B.4, sre-23, madd-3, pfn-2, mboa-7, git-1, F55C5.17, epn-1,
cyp-31A2, C27C12.4, C27C12.1, T02E1.2, snx-17, rpl-3, swsn-3, tyr-5, zfp-3, wshc-2, fbxl-4, F17E5.2, prx-1, mgrn-1, irld-1, his-68, his-67, alg-5, B0205.9, fbxa-221, pab-2, cpf-2, suca-1, nas-10, mrps-28,
coel-1, sor-3, uba-5, mpk-2, clec-53, arf-6, Y116A8C.9, atf-6, F09C8.2, fmo-2, dpy-23, npp-8, spat-3, F40B5.2, grk-1, smg-2, haf-6, rpl-11.2, immt-1, uggt-1, klp-18, cogc-2, hsp-3, C15H9.5, spc-1,
frm-7, mrck-1, unc-97, F19C6.2, C04C11.25, klp-13, ZC506.1, F12D9.2, rpn-7, T24D8.6, F49C12.9, nra-3, ceh-39, T26C11.9, lgc-26, vang-1, phf-34, cnnm-2, R04E5.9, cdk-14, srx-115, selt-1.1, aps-2, unc-115, cye-1,
his-48, C18B12.4, trap-2, ile-2, unc-84, syd-2, rtfo-1, K09G1.1, F39G3.3, npl-4.1, znf-207, eor-2, ucr-2.2, F55A11.6, nfya-1, lsd-1, R148.3, col-185, twk-48, prmn-1, mtm-5, Y34B4A.7, F08B12.11, F02E11.7, fbxl-2,
F28C10.3, ife-4, F55G7.5, F46H5.4, ZC13.1, nhr-1, asb-2, arrd-24, F59E12.6, F59E12.15, C29F7.3, Y81B9A.2, sec-3, nhr-47, dnj-19, F48F7.6, dhhc-9, adm-2, sto-4, sdc-2, nmad-1, hach-1, cdk-11.2, C18B2.4, M02D8.3,
sdha-1, eef-1A.2, lgl-1, R07E4.5, R07E4.3, pdi-2, rpa-2, utx-1, clec-47, F18H3.1, npp-14, cel-1, rga-8, hst-6, hxk-2, cdk-9, rpl-15, K11H12.8, K11H12.1, rab-14, nipi-3, F57G12.1, vha-12, fbxc-44, C16A11.2,
srd-43, npl-4.2, his-24, eif-3.L, C02F12.8, stau-1, sec-22, nfm-1, mdl-1, dhs-25, D1005.4, D1005.10, tim-1, Y75B8A.23, pqn-15, slc-17.6, F16B12.6, hpk-1, sav-1, rgs-6, ucr-2.1, nmat-1, col-85, nhr-32, C02B8.6,
smvt-1, C15H9.4, nucb-1, hsp-60, Y22D7AL.10, nssp-50, his-6, his-5, spd-5, rsd-3, npp-6, mdt-1.2, dhhc-10, W05H9.4, hex-3, fbxb-85, tmie-1, dyn-1, Y20F4.8, D2062.1, ent-2, F28H6.4, rsp-2, rsp-1, mek-1,
T27A3.8, srj-38, atg-18, snrp-40.1, F08G12.3, set-21, rpl-7A, cfim-2, mom-1, lev-9, rpl-35, wdr-83, oac-12, nhr-247, lin-42, sec-16A.2, iff-2, F54C9.14, pdl-1, F31B12.3, F13C5.1, C16H3.3, gcy-33, cpr-9, sax-1,
tmem-24, R11G1.2, dhhc-1, rme-4, calu-1, pccb-1, hst-2, C33A11.2, nlp-4, K01A12.3, F59C6.18, anmt-2, F37F2.2, ran-3, C26D10.3, mvk-1, nhr-141, Y105C5A.1272, Y105C5A.1268, F53B3.5, F14F7.5, C34C12.8, cebp-1, chst-1, C41C4.9,
vps-45, K04C1.2, cal-5, sym-4, pqn-39, tba-1, cox-5B, swsn-7, C24H10.2, col-52, pqn-51, K11D12.14, ekl-5, T22F3.2, C01C4.3, tomm-20, his-50, his-49, his-28, his-27, his-18, his-17, frpr-13, K06C4.1, F07B7.8,
set-4, tos-1, ints-8, dpy-22, cnk-1, Y52B11A.8, vav-1, F54E4.3, T24B8.3, try-3, best-9, clec-122, scd-1, his-62, his-61, mct-6, cka-2, C05D9.7, ccd-5, F52H2.1, ZK816.3, F10D7.5, nssp-37, Y76B12C.6, F40F4.7,
gst-18, gst-17, his-8, his-7, wip-1, larp-1, F52D2.7, smcl-1, C06A6.2, sri-5, rsr-1, F21H12.3, H28G03.2, C16B8.3, K07E3.2, K07C5.3, K07C5.13, C03A3.2, Y41E3.13, snt-5, F55B11.5, wrt-3, ubr-4, ssb-1, act-4,
F28F9.3, C14B9.3, egl-30, C53H9.4, C11E4.8, F42F12.14, F42F12.11, his-39, erd-2.1, AC8.3, AC8.10, snx-1, sao-1, algn-13, R10D12.13, Y39E4B.6, fubl-3, T07F12.2, F54B11.9, F54B11.8, C29F7.2, srsx-6, ZK154.4, faxc-2, nhr-41,
lam-1, fust-1, W03F8.4, rbc-1, miz-1, W04C9.6, W04C9.2, haf-9, wee-1.3, Y53C12A.6, Y53C12A.11, pck-2, dlst-1, W01D2.3, otpl-1, lsy-13, gtsf-1, T04F8.2, W07G1.1, trpp-9, F20D12.12, D2096.7, rabr-1, simr-1, C06A5.3,
mdt-26, ift-43, fut-3, clec-264, ndua-1, F31D4.5, age-1, C16C8.10, daf-19, gly-12, pcrg-1, idhb-1, E04F6.6, rsl-24D1, csp-2, Y13C8A.1, mog-4, eif-3.C, ZK470.2, Y57G11C.5, AC8.11, dhhc-14, H40L08.1, F09B12.5, spcs-2,
mrg-1, nhr-35, lpr-3, ift-81, cdc-48.1, ags-3, eif-2Bgamma, acl-12, sir-2.2, aak-2, gtnt-46, F39C12.1, ivns-1, him-17, algn-7, F11C1.7, sup-37, bcat-1, B0272.3, ttc-7, rol-1, mrpl-39, gly-7, ddp-1, mig-38,
hyl-2, F40F11.3, unc-112, tbc-1, memb-1, flwr-1, trr-1, C47D12.2, ajm-1, T26C11.2, ubc-9, F29B9.7, F29B9.5, lnp-1, dpm-1, gap-2, Y37D8A.8, tag-52, fbxa-36, C03A3.1, aex-3, got-2.2, C25A11.2, unc-73, gst-27,
gst-26, H35N09.2, H35N09.1, tag-294, srh-269, lin-66, C37A5.7, C03F11.4, C09E7.4, twk-5, Y87G2A.18, Y87G2A.1, R03H10.4, C09B7.2, sek-4, jkk-1, math-46, K09E9.4, srbc-83, mekk-3, lin-15B, R07E3.4, sre-13, set-16, pdhk-2,
ogdh-1, drr-2, czw-1, eelo-2, rsp-4, ndx-6, mel-46, hid-1, clec-175, inx-3, eel-1, F17H10.1, etfr-1, oga-1, htt-1, hsp-12.3, Y55F3BR.6, F38E11.9, wrb-1, idh-2, gst-10, Y50D4A.6, C34F6.7, C34F6.5, pqn-79,
pqn-76, vha-13, cept-2, akt-2, lin-59, clx-1, F23D12.4, tmbi-4, mma-1, tag-275, srh-291, pcyt-2.1, mev-1, mbk-1, enu-3.1, ced-9, bra-1, T07C4.12, smrd-1, spas-1, meg-3, Y40A1A.2, cst-1, W01C8.5, T10B5.3,
F13E6.1, vps-25, duo-3, T25D1.3, supr-1, ife-3, dnj-28, chtl-1, Y22D7AL.6, F53H4.6, B0348.10, pdi-6, srx-68, pix-1, spt-16, gsa-1, F35A5.8, ser-2, mdt-6, hxk-3, Y57E12AL.6, Y57E12AL.1, agns-1, ran-5, dnj-9,
R12C12.6, R05D7.3, scpl-3, his-4, his-3, rocf-1, pqn-71, ife-2, Y53F4B.26, snt-3, ZC262.7, ubc-12, rbm-3.2, rbm-3.1, rab-5, nmat-2, mrpl-12, meg-4, atgp-2, Y39A1A.22, Y39A1A.21, Y39A1A.20, T10B10.4, aco-1, F56H6.2,
hrpk-1, hil-7, eat-16, kola-3, spe-15, his-60, his-59, F43B10.1, abl-1, mdf-1, scrm-6, plg-1, hrg-1, fbxa-141, pde-6, elpc-4, Y95B8A.6, C26B2.7, cox-6A, ZK622.4, ttr-57, rab-6.2, jhdm-1, Y54G11A.2, F46B3.23,
F23B12.4, F15G9.5, srbc-60, srbc-59, ril-1, hda-1, T09F3.2, C32D5.11, C06H5.14, sre-44, clec-174, sel-12, rnp-6, rde-10, mlc-7, cpt-2, algn-5, Y51H4A.25, Y45G5AM.9, C08F8.9, his-54, his-53, his-52, his-51, his-22,
his-21, his-20, his-19, fbxa-83, C09E7.7, nrde-2, atad-3, T04B8.1, F33G12.3, his-64, his-63, tag-340, nhl-2, Y7A5A.24, ubc-6, pod-2, fshr-1, aka-1, W09B6.4, F46H5.3, hsp-16.49, hsp-16.11, his-40, his-38, coh-1,
slc-9B.2, Y70C5C.1, taf-3, str-12, let-504, fbxa-153, R08E3.3, srrt-1, C52B9.4, ugt-50, rps-3A, ifet-1, cbp-1, hmp-1, din-1, his-44, his-43, his-16, his-15, his-12, his-11, glr-6, drap-1, Y46H3C.7, sra-12,
hil-2, Y60C6A.2, M60.6, C09B9.7, ppat-1, B0205.1, C52G5.2, nep-26, mdt-22, clpp-1, Y82E9BR.18, sek-3, suds-3, rmh-2, lnkn-1, famh-136, Y4C6B.3, C35E7.9, F22B7.9, ipla-2, T14G11.1, rps-24, clh-5, T24H10.1, T22B7.4,
F47G3.3, T22F3.12, Y17D7C.2, zipt-7.2, cyn-11, agt-2, Y18D10A.4, T01B7.5, F09E5.3, bltp-3B, nduf-11, unc-82, ZK484.6, sri-40, nhr-76, K10B2.4, lsm-6, F08A8.8, snb-5, rme-6, pigx-1, his-72, gst-39, F30B5.11, C04B4.1,
smu-1, smr-1, nhr-40, gcc-1, M163.1, sld-2, larp-5, clu-1, prp-40, hrpa-1, his-56, his-55, his-46, his-45, clec-126, F42A6.6, F13H8.2, sri-16, F16B12.1, C33G3.6, sym-3, mob-2, cyn-8, atf-4, T04C10.11,
C14A11.2, F54B11.11, tsp-9, ssup-72, his-34, his-33, his-30, his-29, bmy-1, aqp-9, Y54B9A.1, W09G10.9, T28D9.11, T28D9.1, F09E5.11, C23F12.4, Y53F4B.7, cey-1, ulp-4, rpms-1, Y71A12C.2, nuo-2, ntl-11, T10E9.14, M01H9.5,
F35B3.3, sar-1, Y57E12AL.2, K02A6.3, sem-5, pqn-90, let-526, sri-17, pph-5, his-9, his-26, his-25, his-14, his-13, his-10, C17H11.4, col-72, clec-12, gakh-1, clpr-4, clpr-3, F56F10.1, B0035.21, Y59A8B.24, gtnt-47,
F23A7.1, eif-3.D, atg-16.2, R08D7.4, F58D5.5, nkcc-1, abu-5, ZC395.11, glr-8, cdf-1, mdt-19, ile-1, gcy-35, apb-1, ZC443.3, ZC443.2, T04D3.5, wwp-1, unc-37, sdc-1, Y49A10A.2, R12A1.3, C34F6.9, mdt-8, Y62F5A.12
